SW1088
Homo sapiens, Enrichr library DepMap WG CRISPR Screens Sanger CellLines 2019

Set type: genes whose CRISPR knockout reduces the fitness of a cancer cell line
Resource: https://depmap.org/

Genes (708):
AADAT, AASDHPPT, ACACA, ACIN1, ACLY, ACTB, ACTR1A, ACTR3, ADAT3, AGAP6, AIRIM, AK4, ALAS2, ALDH9A1, ALDOC, ALG10, ALG10B, ALG13, ALOX5, AMY1B, ANGPTL5, ANKRD49, ANKRD52, ANXA8L1, AP2B1,
APMAP, APTX, ARFRP1, ARHGAP11A, ARHGAP11B, ARHGEF5, ARID2, ARPC2, ATAD2, ATP5F1B, ATP5F1C, ATP5ME, ATP5MGL, ATP5PB, ATP5PF, ATP5PO, AVPR1A, AZI2, BCS1L, BIRC6, BNC1, BPTF, BRD2, BRI3, BRPF3,
BTAF1, BTF3, BUD13, C17orf75, C19orf53, CACNG6, CADM4, CARM1, CASC3, CCDC12, CCDC144A, CCDC144NL, CCDC158, CCDC174, CCDC86, CCNB1, CCNL1, CD276, CDAN1, CDC25B, CDCA3, CDCA5, CDIN1, CDIPT, CDK2,
CDK6, CDRT15, CDS2, CELSR2, CENPU, CEP192, CEP290, CEP85, CFLAR, CHCHD3, CHD1, CHORDC1, CIRSR, CIT, CITED2, CLASRP, CLEC18C, CMC1, CMC2, CMTR1, CNOT1, CNOT9, CNTNAP3B, COG1, COG3,
COP1, COPS3, COQ2, COQ4, COX10, COX11, COX16, COX20, COX4I1, COX5A, COX5B, COX6B1, COX7C, COXFA4, CPSF4, CRLS1, CROCC, CSH2, CSTF1, CTDNEP1, CTU1, CTU2, CUL2, CWC25, CYFIP1,
DDA1, DDX11, DDX28, DDX55, DEFB103B, DEFB114, DERL1, DET1, DHRS12, DHX33, DICER1, DIS3, DMAC1, DNAAF10, DNAJB6, DNAJC11, DNAJC9, DNLZ, DNM1L, DNMT1, DOHH, DPAGT1, DPM3, DRD5, DROSHA,
EAF1, EAPP, ECSIT, EEF1AKMT2, EEF2KMT, EEFSEC, EFNA3, EIF1AY, EIF3H, EIF3L, EIF4B, EIF4ENIF1, ELP2, ELP5, ENPP3, ERLIN2, ETFRF1, EXOC1, EXOC2, EXOC5, EXT1, EXTL3, FAAP20, FAM120A2P, FAM86C1P,
FASN, FBLIM1, FBXO9, FDXR, FECH, FERMT2, FGFR1OP2, FIBCD1, FLCN, FMC1-LUC7L2, FNBP4, FNTB, FOSL1, FOXF1, FOXK1, FOXM1, FTSJ3, FXN, GAR1, GATB, GEMIN2, GET4, GJB3, GLE1, GLRX5,
GNA12, GNB2, GOLT1B, GPATCH1, GPHRA, GPR61, GPX4, GTF2H2, GTF2H4, GTF2IRD2, GTF2IRD2B, GTF3C3, GTF3C4, GTF3C5, H2AB1, H2AB3, H2AC12, H2AC4, H2BC26, H3C1, H4C16, HAP1, HEATR5B, HEPN1, HGS,
HIGD2A, HIRA, HLA-B, HMGB3, HMGCLL1, HNRNPA1L2, HNRNPM, HPCAL1, HPR, HRK, HSCB, HSF2, HSPA13, HSPB7, HUWE1, IBA57, ICE2, IDH3A, IDI1, IFNL2, IGDCC4, IMMT, ING3, INO80B, INPP5F,
INS, INTS10, INTS12, INTS13, INTS14, INTS15, INTS5, IPO7, IPO9, IPPK, ISCA1, ISCA2, ITGAV, ITGB3, ITM2B, ITPK1, KANSL1, KAT5, KCNJ3, KCNJ9, KDM8, KERA, KIF14, KIF18B, KIFBP,
KLRC4, KMT5B, KRAS, KRT8, KRT81, KRT83, KRT86, KRTAP12-4, KRTAP19-6, KRTAP21-2, KRTAP4-6, KRTAP4-8, KRTAP5-8, KRTAP9-6, KTI12, LACTB, LAGE3, LAMTOR1, LAMTOR2, LCE2B, LCE3D, LCN9, LEO1, LGALS9, LGALS9C,
LHX5, LIAS, LIMS1, LMNA, LPAR1, LRPPRC, LSM10, LY75-CD302, LYZL2, MAD2L1BP, MAGEA2, MAGED4, MAP3K7, MARS2, MBTPS1, MBTPS2, MCIDAS, MCMBP, MCTS1, MED26, MED8, MEIS3, MESD, MET, METAP1,
METAP2, METTL1, METTL17, MIPEP, MIS18A, MIS18BP1, MIX23, MLST8, MLX, MMS19, MOCS3, MPP3, MRGBP, MRGPRX3, MRPL10, MRPL16, MRPL17, MRPL18, MRPL20, MRPL23, MRPL24, MRPL27, MRPL35, MRPL37, MRPL38,
MRPL39, MRPL41, MRPL43, MRPL46, MRPL48, MRPL49, MRPL50, MRPL55, MRPL57, MRPL9, MRPS11, MRPS12, MRPS16, MRPS17, MRPS18C, MRPS2, MRPS25, MRPS26, MRPS27, MRPS28, MRPS33, MRPS34, MSL1, MST1, MSTO1,
MTFMT, MTO1, MTPAP, MTRF1L, MYBL2, MYH9, MYL12A, MYO15A, MYO1A, NAA25, NAA38, NACA, NAF1, NBAS, NBPF4, NCF1, NCKAP1, NDC1, NDOR1, NDUFA10, NDUFA11, NDUFA13, NDUFA3, NDUFA6, NDUFA8,
NDUFA9, NDUFAB1, NDUFAF1, NDUFAF3, NDUFAF4, NDUFAF6, NDUFB1, NDUFB11, NDUFB4, NDUFB6, NDUFB7, NDUFB8, NDUFC1, NDUFC2, NDUFS1, NDUFS2, NDUFS3, NDUFS5, NDUFS7, NDUFS8, NDUFV1, NECTIN4, NELFA, NELFE, NFE2L2,
NFKB1, NFYB, NGRN, NHLRC2, NISCH, NOC3L, NOL11, NOLC1, NOP2, NOP53, NOP9, NR0B2, NR2C2AP, NSMCE2, NSUN7, NT5DC1, NUDT16L1, NUDT17, NUMA1, NUP35, NUTM2F, OCM2, OIP5, ORC3, OSBP,
OSTC, OXA1L, PA2G4, PAPOLA, PAPSS1, PARN, PAXBP1, PCDHGA1, PCYOX1L, PDCL, PDGFRB, PDPR, PDSS1, PEAR1, PFN1, PIGS, PIK3C3, PIK3CA, PIK3CB, PIN4, PITRM1, PKN2, PLAGL2, PNISR, PNKP,
POC1B, POLR1D, POLR1E, POT1, POTED, POTEF, POTEG, PPAN-P2RY11, PPIE, PPIL1, PPP1CA, PPP1R14B, PPP1R15B, PPP1R26, PPP2CA, PPRC1, PQBP1, PRAC1, PRAMEF22, PRDM10, PRDX3, PRDX4, PRKRIP1, PRP4K, PRR7,
PSG2, PSG5, PSMD8, PSMG1, PSMG2, PSTK, PTBP1, PTK2, PTMS, PYURF, QRSL1, RAB1A, RAB28, RANBP3, RARS2, RBM10, RBM27, RDM1, REST, RFC1, RFPL4AL1, RGPD2, RGPD4, RHOG, RIC1,
RICTOR, RILP, RIMBP3B, RMI1, RNASEK, RNF103-CHMP3, RNF168, RNF4, RPAIN, RPL10, RPL26L1, RPL36AL, RPL39L, RPN1, RPN2, RPP25L, RPS19BP1, RRAGA, RRAGC, RRP36, RSAD1, RTCB, RUNX2, SANBR, SARS2,
SART1, SCAF1, SCAF11, SCG5, SCGB1C1, SCO2, SDHAF2, SDHD, SEC16A, SEC63, SEPSECS, SFSWAP, SHOC2, SHQ1, SINHCAF, SIX1, SKA3, SKP2, SLC16A11, SLC25A38, SLC25A5, SLC3A2, SLIRP, SMARCD2, SMG7,
SMIM7, SMPD4, SMURF2, SNAPIN, SNRPC, SOCS3, SPECC1L, SPRR1B, SRF, SRP14, SRP72, SRPRB, SRSF6, SSBP1, ST14, SUGT1, SUPT4H1, SURF4, SUZ12, SVBP, SYVN1, TAF13, TAF1D, TAF2, TAPT1,
TARS2, TBCC, TBCE, TCEAL3, TCERG1, TCP11X2, TEAD3, TEFM, TELO2, TENT4A, TFAM, TFB2M, TFDP1, THG1L, TIMM22, TIMM29, TIMM8A, TIMMDC1, TLK2, TLN1, TM2D2, TMEM242, TNPO1, TOMM20, TOMM70,
TOR1AIP2, TPRKB, TRAIP, TRAPPC13, TRIM37, TRIM73, TSC22D2, TSEN2, TSEN34, TSFM, TTC4, TTF1, TUBB2B, TUBG2, TUFM, UBA5, UBA6, UBC, UBE2G2, UBE2S, UBR5, UFC1, UFL1, UFM1, UFSP2,
ULBP2, UQCR10, UQCRB, UQCRC1, UQCRC2, UQCRQ, URM1, UROD, USP17L10, USP36, USP7, USP8, VCL, VCX2, VHL, VPS13D, VPS16, VPS33A, VPS35, VPS37A, VPS41, VPS4A, VPS52, VRK1, WAPL,
WDR24, WDR55, WDR74, WNK1, WNT6, XCL1, XPO5, XRCC3, YAP1, YARS2, YME1L1, YPEL1, YPEL5, YWHAE, YWHAZ, YY1, ZC3H13, ZFAT, ZNF143, ZNF236, ZNF404, ZNF486, ZNF532, ZNF593, ZNF705G,
ZNF730, ZNF823, ZNF850, ZNF98, ZNHIT3, ZNHIT6, ZRANB2, ZZZ3
